microRNA: hsa-miR-301b-3p (part 2 of 2)
Species: Homo sapiens
Database: DIANA-TarBase v9

Targets supported by HITS-CLIP, continued:
ZEB2, ZFAND1, ZFAND2A, ZFAND3, ZFHX3, ZFP37, ZFP92, ZFTA, ZFYVE1, ZFYVE16, ZFYVE21, ZFYVE26, ZFYVE28, ZG16B, ZHX1, ZHX2, ZMYM3, ZMYND11, ZNF114, ZNF142, ZNF143, ZNF146, ZNF148, ZNF17, ZNF211,
ZNF248, ZNF25, ZNF256, ZNF264, ZNF266, ZNF277, ZNF282, ZNF304, ZNF319, ZNF326, ZNF354B, ZNF383, ZNF415, ZNF423, ZNF430, ZNF440, ZNF441, ZNF449, ZNF462, ZNF507, ZNF512, ZNF512B, ZNF513, ZNF516, ZNF532,
ZNF555, ZNF562, ZNF568, ZNF581, ZNF583, ZNF592, ZNF608, ZNF644, ZNF652, ZNF655, ZNF697, ZNF704, ZNF721, ZNF770, ZNF774, ZNF777, ZNF778, ZNF780A, ZNF793, ZNF8, ZNF839, ZNF853, ZNF865, ZNHIT6, ZNRF1,
ZRANB1, ZSCAN25, ZSWIM6, ZUP1, ZXDC, ZYX, ZZEF1

Targets supported by HITS-CLIP, PAR-CLIP (1030):
TRUB1 SDHC UBA6 FOXJ2 RC3H2 ZBTB5 SYNCRIP RAB8B RCOR1 MAIP1 ZFYVE9 SON POGZ PATL1 POGK KCTD13 NARS1 VTI1B AGO1 BCL2 GDAP2 FBXL20 SAP130 CCP110 MAPK6
USP31 DHX15 LGALS1 RBM25 LRP1 ZNF107 ITGB8 MARCHF5 COX5B RNF103 FANCA TMEM167A LRP6 RTCA LDLRAD4 TJP1 HIBCH SGMS2 MAPK1 RAD21 ENPP4 FBXW11 TRIM2 TNPO3 ATMIN
PLPP1 ITPK1 PALLD RPL35A MREG FSTL1 HIPK3 LY75 OGFRL1 ZMYM4 MED12 ATP6V1C1 ZNF671 ACSL1 HADHB TNPO1 RNH1 FAM135A PPM1A PALM2AKAP2 RANBP10 NUDT21 WIPF2 TOP2A UBE2V2
SYNGAP1 PFKM CPNE2 ARHGAP35 TAF1B ALDH3A2 MAP3K9 TMEM184C MMS19 TUBB4B SRPRA CNOT6 TMEM170B NFIC RAB34 SGTA FRMD6 BPTF KBTBD6 YIPF5 HSPG2 IGF2R TNFRSF10B VPS13C TMEM50B
VHL FBXO21 RPF2 ELP4 ARHGEF26 ZFP91 ANKRD50 TNRC6C ABI1 TPRG1L ANKIB1 PCDH9 RAP1A PRDX3 TMEM109 PEG10 ACBD3 CAMTA2 BHLHE40 KANSL1 TIMELESS RAN GSK3B THBS1 SREK1
BNIP3 ABCC5 XRN1 NMT1 TRIP12 SIX4 PPP4R3B PHF14 SESTD1 DDX60 SPTBN1 COPA S1PR2 PCNX1 NUP107 DCBLD2 DLG5 VPS13D POC1B-GALNT4 RDH11 SLC7A5 KRAS SNX5 LAMB2 PHAF1
UBR4 IREB2 VEZF1 SKI GLRA3 FAM219B BROX DUT STRN3 USP22 C11orf96 CENPF LAMC1 ARPP19 FBXW2 SKIDA1 HOXA5 RAB7A PMEPA1 KAT5 PANK3 SACM1L RSL1D1 DSEL TAOK3
FZD6 ATRN SF1 IPO9 GNA12 WASF2 NIN CRYBG3 PRR14L KDM5A PXDN KBTBD8 USP9X ZBTB20 IMPDH1 FNDC3A KIF13A ARHGAP12 SLC44A1 PDIK1L ITPR1 MEGF10 DDX10 TAF9B FLOT1
USP47 DSG2 STAU1 RINT1 BMI1 ELL TMED5 SLMAP IPMK SWAP70 NDUFS1 PSMD2 EPHB4 SIK1 CD2BP2 GOPC AKAP5 PHAX HOOK3 SKA2 NAA15 VCPIP1 ATIC HABP4 UBE2K
MT-CO2 NUP155 UBXN2B RRAGD CDK6 MGAT5 FAM91A1 ZNF281 SDC4 RBM12B HBP1 PGRMC2 NDST1 NUFIP2 BRPF1 MAPK9 TENT5B PLEC RELCH EPC1 FN1 INPP5K ALKBH5 ZBTB10 ATXN1L
ANKFY1 HELZ CSF1 DHX9 MEST MICU1 NFIX TFB2M CUL5 DICER1 CLCN5 NDUFA7 CDK19 MYO5A DCP2 TNKS2 TET2 TEAD1 ALG2 NEMP1 GATAD2B MIGA1 ZFC3H1 HMBOX1 TM9SF3
MYADM MGA AFG3L2 VPS13A SRP72 NR3C1 KDM5B ATP1B1 PURA PXK BCAT1 PEX13 GTF3C4 PTBP3 CRNKL1 SLC4A2 HIVEP2 HIPK2 AR UHMK1 AFF4 ITSN2 KCMF1 SLF1 RHOBTB2
MAP4 LIFR DEK RAB5A POLE4 ARMCX5-GPRASP2 ARL6IP1 E2F2 UBR1 CBX5 FAR1 PPP6C PSME4 GRK3 ANAPC7 GOLM1 LMLN ACVR1B ZNF827 ARPC1A GRB10 PALS2 PEX2 FHIP2A CCT6A
TRIB1 SYT4 RUSC1 SESN1 PELI1 FBXO10 ANKRD28 STXBP5L HECA DCUN1D3 GNPNAT1 NCOA3 SNX6 MIGA2 CCNI WRN PYURF ENTPD4 YWHAE ASCC2 STXBP5 KPNB1 ZNF134 EMC1 LDLR
SRSF7 CDC27 NSD2 ARK2N SNRNP200 NFAT5 DST RNGTT SASH1 SBNO1 ECD NUP50 CAND1 LOC112694756 KLF3 NCOR2 TSC22D1 ANKRD44 UBE2N REEP4 SEC23B AXL RPAP1 ALS2 C11orf24
PLAG1 FOXF2 ZNF460 HNRNPD KLF7 DDX6 JMY ARHGEF12 BRWD3 STK4 PURB CAPZA1 PSMD1 CPEB2 ATF2 ENSG00000254692 JARID2 SP1 SRPRB MED13 PRSS8 CLCN3 TIMM23 RASSF5 WASL
ERBIN PHLPP2 YIPF4 RPN1 RECQL PLEKHA3 LCLAT1 HYCC2 ASB6 SSU72 AKIRIN1 PIP4P2 SBF2 SRGAP1 RNF220 EP300 YTHDF3 ZFP36L2 PPP2CA FBXO28 SYT1 NAA25 ATRX ELMO1 SUGT1
MARCHF1 BPNT2 MYBL1 MTMR12 TGOLN2 EIF3L ZNF224 NRBF2 ARHGAP18 SEC23IP ZNF805 TWF1 ZBTB18 PSAP TBX3 AGO3 CHERP NDUFV2 SAMD8 TAF2 MAFB SECISBP2L PRNP CRKL CBLL1
ZMYM2 HCCS DCAF6 ABHD4 CFL2 STX12 TRRAP ANGEL2 RMND5A EZH1 LARP4 NCKAP1 NAA30 SLC25A25 RO60 USP34 MAPK8 MED17 BNC2 RAP2C RNF217 NOB1 SNX27 SESN3 SHANK2
CLPB HNRNPL SETD5 ZNF678 MACROH2A1 INO80D GTPBP10 KMT2A CAPRIN2 CRTAP SCAF11 CASP2 ATR MTPN WEE1 SLC11A2 PCDHB4 PHF20 SLC38A2 PDZD8 HMGCS1 TGFBRAP1 ABL2 ESR1 BTG1
SH3PXD2A DOP1A CDK12 SLC25A5 CKAP2 CDC42BPA LRRC58 MASTL OBI1 KARS1 TANC2 JAGN1 AGO2 CNOT1 ATF7IP TMEM9B MGAT4B DAG1 ARHGAP29 CPEB3 RAC1 GCC2 CCNA2 TRA2B CCNL2
RAB5C TNRC6B ANAPC16 MAP1B RANBP6 KIF1B SLC25A32 PNRC1 TPX2 G3BP2 TOMM70 GABPB1 HMGA2 FBXL5 ATP5MK CPEB4 RPL14 BUB3 F11R SPEN RIT1 CDH1 STT3B TMSB4X ITGA6
CNIH4 CSDE1 CNNM4 PTPN1 STIMATE TIMP2 GFPT1 DDHD1 PRICKLE2 XPO5 CPSF6 RASSF3 MIER2 NUCKS1 MORF4L2 FOSL1 RLIM BAHD1 MAP3K2 CAPRIN1 GNE FAM120A BCL7A TOB2 NR1D2
ACVR2A ALG13 MOB4 RAB30 HIVEP1 MIOS JKAMP ARHGAP5 CDC37 MYB MTBP LRP8 MYO5B SGPP1 LOC128125822 GMFB ASPM POLR2B UBE2Z NAA50 RFX7 TRIO TULP4 UBN1 PHC3
ENPP5 SLC9A7 FMR1 SMAD4 DCTN4 OGT LONRF1 NPAT FEM1B DDHD2 FUBP3 MB21D2 GOLT1B IL6ST MDM4 BRD2 XPO7 GTF2A1 C6orf47 KIF2C WASHC4 DPP8 UBE2A MAST2 BICD1
AHCTF1 ITPRID2 LONRF3 TLN1 DCAF8 IER3IP1 NRIP1 CYB5B MBNL3 KAT6A CCND2 NFKB1 FMNL3 ZFX ITM2B HIPK1 RBMS2 AGAP1 ASXL1 LUZP1 UNC13A ETV3 LZIC CSNK1G1 NUDCD3
TSC22D2 PDK3 NOVA1 PARVA NCAPH GPRC5A KIF20A UGCG MED23 TCF7L2 RSF1 CLIC4 PFKFB3 USP25 NRBP1 SOCS5 SC5D C5orf24 DOCK5 MAX RAD23B CALM1 RETREG3 PGGT1B EIF5B
PRPF8 SETD2 PLEKHF2 NPTN ATP6V0E1 SHOC2 SMAD5 SEC24C PTPRF CREBRF LRBA MSMO1 HNRNPLL ORMDL1 SMARCD2 SEL1L3 PRKAA1 CELSR1 MIMS1 TENT2 PON2 ETF1 GDF15 RNF10 TIMM50
CNPY3 SUN1 SAMD4A DDI2 SLC25A44 GET4 VANGL1 NME6 GPBP1 MPRIP ZBED3 ENAH EID1 ZNF24 KDM2B EML4 LPP UBQLN1 STARD7 NAV1 NFE2L2 ZCCHC24 UBP1 MARCHF7 SLC38A1
LMNB2 FASTKD2 GABRA4 DYNC1H1 KRR1 SEC23A CLTC SOCS1 RFWD3 AHDC1 SRPK1 ILF3 NF1 SAMTOR GSPT1 EPRS1 FAM20B EPC2 PDE4B ZIC5 ADNP ATAD2B NEK7 ZNF292 MLEC
DCUN1D4 CAP1 MAML1 PHF12 MYO10 CDKN1A ZC3H12C DENND6A MAPRE1 MTF1 GAN ANKRD52 PIK3CB SUPT16H CACYBP CSNK1A1 ZNF45 LRIG1 EREG HNRNPUL1 PCDHA5 SLC4A7 ZBTB11 JADE1 LDAF1
MBNL2 AP3B1 AP1G1 MAPK1IP1L PLK2 OSGIN2 VPS4B ATP2B1 TSPAN14 TAPT1 TMTC1 PTEN FZD3 DEGS1 TMTC3 SLC12A2 RCHY1 KLHL15 SMG1 LAPTM4A DHX8 BAG5 CHMP3 SEC16A FJX1
NR2C2 PPM1G FZD5 MAP3K12 REV1 MTCL2 USP14 YY1 CRY1 BTBD10 ZFR PLOD2 KDM2A CHIC1 HIRA TET3 CKAP5 COX20 BLTP2 PIP4P1 MYOF PSMD10 SNX30 ZGRF1 IVNS1ABP
RPS6KA5 RFX5 SRSF1 KCTD20 CANX AGFG1 ARF6 MTMR4 ARIH1 RC3H1 NIM1K PNISR MET PES1 PRKD3 TOR1A MTMR1 TGFB2 SYT14 ALCAM ZFHX4 DPAGT1 AKAP11 RPA2 EFR3A
NCAPG BRI3BP TOGARAM1 TARS1 GAREM1 TESK2 FAM53B GNB1 DIP2B ATP2A2 ZCCHC14 TARDBP MOSPD2 NUP153 ZNF367 GPR107 TRAPPC4 QKI NUP98 TLCD3A ASAP1 KMT2C PEA15 SMCR8 TGFBR2
THUMPD3 BTF3L4 WDR45B RTN3 IRF2BP2 PRKACB U2SURP SLC17A5 FRYL PPP1CB NSD1 PPTC7 ERCC4 PTPRJ AKT2 GFOD1 RNF139 LCORL PDCD4 MBNL1 IRF2BPL RASA1 CDC5L PIAS4 BBX
MAP3K7 SLC2A1 SLC12A7 SYNJ1 IPO5 TTC17 HNRNPH2 ACBD5 UBN2 ZNF12 MARS2 MMGT1 REV3L BIRC6 DENND4B BTBD3 DDX42 PAN3 CDV3 MAPRE3 PRP4K RABGAP1 FRS2 CYP2R1 CCNB1
KNL1 PJA2 PALS1 ATP11B SPTY2D1 ARHGAP17 ERBB3 SLAIN1 CCND1 HNRNPC RBBP5 SCD KIAA0319L ZC3HAV1L PUM2 DEDD GLCE GLS CEMIP2 PLEKHA2 EPS15 ARL5B TP53 ZNF654 DNAAF9
TBL1XR1 CDC16 FZD4 DDX5 SLC35F5 TES RBM12 ATL2 CHD1 RREB1 NDC1 FAM110C ARF4 POLR1F TXNIP SPOPL PUM1 PIKFYVE MRTFB SMARCA2 AFF1 WDR20 ACSL4 POU2F1 HDLBP
TXNRD1 ELOVL5 PMPCB HEATR1 E2F1 MFSD6 WAC PIGS CAMSAP2 TMEM168 FOXP1 MRPL30 SVIL IFT88 SRSF10 COPS4 TRIM33 TMBIM1 PYGB SOS2 SLC44A2 F3 TLE3 NSD3 RAB5B
TMED10 SFXN1 TFB1M LMTK2 MON2 DEPDC1 RHOBTB1 ABCE1 HNRNPM IL17RD ZNF609 BNIP2 PIGA NABP1 SOX9 RNF213 CDC50A MDM2 RAB11FIP2 FSTL5 VCP RNF44 CNIH1 SMC4 CRYBG1
ITPRIPL2 RALGPS2 MBOAT7 ARHGEF3 KBTBD2

Targets supported by HITS-CLIP, PAR-CLIP, qCLASH (3):
HSPA8, PPP2R5A, UBE3C

Targets supported by HITS-CLIP, qCLASH (1):
FOSL2

Targets supported by PAR-CLIP (1166):
AAGAB, ABCA2, ABCB7, ABCC3, ABHD12, ABHD14B, ABHD5, ACACA, ACSBG1, ACTB, ACTN1, ACTR10, ACTR1B, ACTR2, ACVR1, ADAM10, ADAM11, ADAM15, ADGRE5, ADGRG1, ADGRL1, ADH5, ADIPOR1, ADIPOR2, ADSS2,
AEN, AHNAK, AHR, AHRR, AK2, AK5, AK9, AKAP10, AKR1A1, AKR7A2, AKTIP, ALG11, ALG3, ALG5, ALYREF, AMMECR1, AMOTL1, AMPD3, ANAPC15, ANAPC5, ANKEF1, ANKHD1-EIF4EBP3, ANKRD10, ANKRD17, ANKS6,
ANP32E, ANXA2, ANXA7, AP1B1, AP1G2, AP1S3, AP2B1, AP3M1, AP3S2, APLP2, APPL1, AQR, ARFGAP1, ARHGAP21, ARHGDIA, ARHGEF10, ARHGEF18, ARID1A, ARL13B, ARLN, ARRDC3, ASCC3, ASF1B, ASPNAT, ATF7,
ATG16L1, ATG4D, ATG5, ATL1, ATOSB, ATP13A1, ATP13A3, ATP2C1, ATP5F1B, ATP5PD, ATPAF1, ATXN7L1, ATXN7L3, AUH, B3GALT6, B3GNT2, B4GALNT3, BAAT, BACH1, BAG1, BAG6, BAZ2A, BBC3, BCAM, BCAS3,
BCKDK, BCL6, BCL9, BCL9L, BCLAF1, BCOR, BCORL1, BEND3, BIVM-ERCC5, BKGD, BLCAP, BLZF1, BMP2, BRD4, BRD8, BRK1, BRWD1, BTAF1, BTF3, C12orf75, C18orf54, C1GALT1, C4orf33, C8orf34, C8orf76,
C9orf78, CA13, CAD, CALR, CALU, CAMKK2, CAMLG, CAMSAP1, CAMSAP3, CAPN15, CAPN2, CAPZB, CAST, CAV2, CBFB, CBR1, CCDC117, CCDC186, CCDC32, CCDC91, CCDC93, CCM2, CCNB2, CCNG1, CCNG2,
CCNL1, CCNT1, CCT8, CD274, CD33, CD46, CD59, CD80, CD83, CDC20, CDC25B, CDC25C, CDC37L1, CDC40, CDCA3, CDCA7, CDK13, CDK17, CDK2, CDK2AP2, CDK5R1, CDKAL1, CDR2, CENPH, CENPU,
CEP170, CEP55, CERS2, CFAP20, CFH, CGGBP1, CHD2, CHD3, CHD7, CHEK2, CHMP1B, CHMP7, CHN1, CHRNB3, CHTF8, CHTOP, CIAO2B, CILK1, CINP, CIZ1, CKLF, CLDN7, CLDND1, CLN6, CLSPN,
CLUH, CMPK1, CMTM8, CMYA5, CNBP, CNKSR3, CNOT11, CNOT2, CNOT4, CNOT6L, CNTROB, COA5, COBL, COBLL1, COG1, CORO7, CPNE1, CPOX, CPPED1, CRAT, CRCP, CREBBP, CREBL2, CRK, CSMD2,
CSTF1, CTBP1, CTCF, CTNNA1, CTSB, CTSZ, CTTN, CUX1, CUZD1, CYB561A3, CYP51A1, CYTH1, CYTH3, DAP3, DAZAP2, DBN1, DCAF15, DCAF4L1, DCAF7, DCK, DCP1A, DCTN1, DCTN2, DDIAS, DDOST,
DDX27, DDX3X, DDX3Y, DDX54, DENND2D, DENND5B, DEPDC1B, DERL1, DESI1, DGKG, DHCR7, DHX30, DIAPH1, DIXDC1, DKC1, DLG1, DMXL2, DNAJB4, DNAJB9, DNAJC11, DNAJC15, DNAJC8, DNTTIP2, DOCK4, DOCK6,
DOT1L, DPP9, DPYD, DR1, DSC2, DSC3, DSE, DTWD2, DUS1L, DUSP14, DUSP4, DYNC1LI1, E2F5, EAF1, ECHDC1, EEA1, EED, EEF1A2, EEF2, EFHD2, EFTUD2, EGLN3, EHBP1, EHMT2, EIF2AK3,
EIF2B3, EIF2D, EIF3E, EIF3I, EIF4ENIF1, EIF4H, ELFN2, ELL2, ELMO2, ELOC, EMC10, EMSY, ENSG00000282988, ENTPD5, EOGT, EPDR1, EPHX1, EPS15L1, EPS8, EPS8L2, ERAP1, ERLEC1, ERO1A, ESCO2, ESF1,
ESPL1, ESS2, ETHE1, EXD2, EXOC6B, EXOC7, EXTL3, FADS2, FAM107B, FAM120B, FAM161A, FAM168A, FAM193A, FAM222B, FAM43A, FAM50B, FAM81A, FANCC, FBXL19, FBXL3, FBXL4, FBXO11, FBXO30, FBXO32, FBXO33,
FBXO7, FCMR, FDFT1, FECH, FEM1C, FHIP1A, FIRRM, FKBP4, FKBP9, FKTN, FLNA, FLNC, FNTB, FOS, FOXJ3, FOXP4, FTH1, FUCA1, FURIN, FYB2, FYRD1, FZD2, GADD45GIP1, GALNT13, GALNT18,
GAREM2, GBF1, GCC1, GCLC, GCN1, GDAP1, GEMIN4, GGCX, GINS1, GLRX5, GMIP, GMPS, GNB1L, GNB2, GNPDA1, GOT1L1, GPR161, GPR27, GPR63, GPRIN3, GPSM2, GPT2, GRAMD1B, GRAMD4, GRHPR,
GRK4, GRSF1, GSE1, GSTM3, GTF3A, GTF3C2, GTF3C3, GTPBP3, GUCY1A1, GUCY1B1, GYS1, H2AZ2, HACD3, HADHA, HAPSTR1, HAS3, HAT1, HAUS3, HBS1L, HDAC1, HDAC8, HDGF, HERPUD1, HES1, HHEX,
HIF1AN, HIP1, HLA-A, HM13, HMGXB4, HNRNPF, HPCAL1, HSP90B1, HSPA5, HSPA9, HSPD1, HUWE1, HYCC1, ICA1, ICAM1, IDE, IFI44, IFI44L, IFIT5, IGFBP3, IKZF1, IKZF5, IL10RB, IL12A, IL15,
IMPDH2, INF2, INO80, INPP5D, INTS14, IQCE, IQCJ-SCHIP1, IRAK1BP1, ISCA2, ITFG2, ITGA3, ITGB1, JADE2, JAK1, JMJD6, JOSD1, JPT1, JRK, KAT2B, KBTBD7, KCNH6, KCNJ2, KCTD15, KCTD2, KDM6B,
KIAA1958, KIDINS220, KIF11, KIFAP3, KLF13, KLF4, KLHDC4, KLHDC7A, KLHDC7B, KLHL11, KLHL21, KLHL28, KLHL3, KLHL42, KMT2B, KMT2D, KPNA4, KPNA6, KREMEN1, KSR2, L3MBTL1, L3MBTL3, LACTB2, LAMB3, LAPTM4B,
LARP1, LARS2, LASP1, LATS2, LBR, LCOR, LCP1, LDAH, LDHB, LEPROTL1, LGALS3, LIMA1, LIX1L, LLGL1, LMBRD1, LMO3, LRPPRC, LRRC34, LRRC8D, LRRFIP1, LRRTM4, LSM14A, LTAP1, LY6E, LY6G5B,
LYN, LYPLA1, LYRM2, MAD2L1, MAFG, MAFK, MAL2, MANBAL, MAP3K20, MAP3K21, MAP4K2, MAP4K5, MAP7D1, MAP7D2, MAPK8IP1, MAPKAP1, MARF1, MAST1, MATN3, MAZ, MCM4, MCOLN2, MCOLN3, MDC1, ME2,
MED1, MED13L, MED21, MED31, MEF2A, MEF2D, MEIS2, MEMO1, MEPCE, MEX3C, MGAT1, MIDN, MITF, MKI67, MKRN1, MLXIP, MMACHC, MMD, MOB1A, MOB3B, MOB3C, MOCS3, MON1B, MOSMO, MPHOSPH9,
MR1, MRGBP, MRPL15, MRPL17, MRPL35, MRPS11, MRPS18B, MRRF, MS4A1, MSR1, MT-ND3, MT-ND4, MT-ND5, MTARC1, MTCH1, MTDH, MTF2, MTHFR, MTRF1, MTRR, MTX3, MUC5B, MVK, MX2, MXD1,
MYBL2, MYCBP, MYCBP2, MYD88, MYG1, MYLIP, MYO19, MZT1, N4BP2L2, NAA10, NAA60, NAB2, NABP2, NAP1L2, NBR1, NCAM2, NCAPH2, NCBP3, NCLN, NDC80, NDRG1, NDUFAF5, NDUFAF6, NDUFB6, NDUFB8,
NDUFS2, NEB, NECTIN1, NECTIN2, NEDD8, NEMF, NET1, NETO2, NEXMIF, NFATC3, NFIB, NIBAN2, NISCH, NIT1, NKAPD1, NKTR, NOC2L, NPC1, NPLOC4, NPY1R, NR1D1, NRARP, NRAS, NRG4, NRP2,
NTS, NTSR1, NUAK2, NUB1, NUDCD1, NUF2, NUP133, NUP214, NUP88, NXF1, OAZ2, OCLN, OR1B1, OSBP, OTUD4, OTUD5, OTULIN, P3H2, PA2G4, PABPC1, PAFAH1B2, PAICS, PARP1, PARP14, PBXIP1,
PCBP1, PCCA, PCDH15, PCDHB15, PCGF5, PCLAF, PCNA, PCNX4, PCSK9, PDE3B, PDE4D, PDE8A, PDIA3, PDPR, PDXK, PDZD11, PELP1, PER1, PFN1, PGK1, PHKA1, PHLDA1, PHLDA3, PIGW, PIGZ,
PIH1D1, PIK3C2A, PIK3R2, PIM2, PITPNA, PITPNM3, PKM, PLCD1, PLD3, PLEKHA8, PLEKHB2, PLK1, PLOD1, PLRG1, PLSCR3, PLXNB2, PLXNC1, PMAIP1, PNPLA6, POFUT1, POLR1A, POLR3G, POP1, POSTN, PPARA,
PPARGC1B, PPIF, PPIL3, PPP1CC, PPP1R10, PPP1R14C, PPP1R21, PPP2R1A, PPP2R2A, PPP2R2D, PPP2R5C, PPT1, PRC1, PRELID3A, PREP, PRKAB2, PRKCD, PRKX, PRMT5, PRRG4, PRSS16, PRTG, PRXL2C, PSMA3, PSMB2,
PSMB6, PSMC2, PSMD6, PTPA, PTPN2, PTPN23, PTPRB, PTPRD, PTRH2, PWP2, PXMP4, PXYLP1, PYCR1, PYCR2, QSOX1, QTRT2, RAB14, RAB15, RAB1A, RAB23, RAB40B, RAB8A, RAC2, RAD1, RAF1,
RANBP17, RAPGEF2, RARS2, RASL11A, RB1CC1, RBBP6, RBBP8, RBL1, RBM23, RBM24, RBM27, RBM38, RBM4, RBM8A, RBPJ, RCC1, RDH10, REPIN1, REPS1, RERE, RESF1, REST, RETREG2, RFC2, RFC3,
RGL1, RHOB, RHOQ, RIMOC1, RIPOR1, RMDN1, RMDN3, RMP64, RNASEH1, RNF111, RNF125, RNF31, RNF38, RPL11, RPL22, RPL23A, RPL37A, RPLP1, RPP14, RPP40, RPRD1A, RPRD2, RPS11, RPS13, RPS19,
RPS4X, RRM1, RRP12, RSBN1L, RTN4, RTRAF, RTTN, RUNX1, RUNX3, RXFP1, RXFP2, RXRA, S100PBP, SACS, SALL1, SALL3, SAMD5, SAR1A, SATB2, SCAP, SCLY, SCML2, SCN1B, SDF2, SEC61B,
SELENOK, SEMA3F, SEMA6B, SEPTIN2, SERINC1, SERINC3, SERTAD2, SETD7, SF3B3, SFPQ, SGCB, SGMS1, SH2B3, SH3KBP1, SIGMAR1, SKP2, SLC12A8, SLC16A5, SLC1A5, SLC25A19, SLC25A20, SLC25A3, SLC30A7, SLC30A8, SLC35A1,
SLC35A2, SLC35B4, SLC35E1, SLC35F2, SLC39A10, SLC39A14, SLC39A8, SLC39A9, SLC41A3, SLC46A1, SLC5A3, SLC6A11, SLC71A1, SLC7A1, SLC7A6, SLC9D1, SLIRP, SMAD2, SMCHD1, SMG5, SMG7, SMIM7, SMOX, SMPD4, SMURF1,
SMYD2, SNAP23, SND1, SNHG32, SNRK, SNRNP48, SNTB1, SNU13, SNX25, SNX9, SOAT1, SOCS3, SOCS7, SORBS1, SORL1, SOX12, SOX13, SPC25, SPG11, SPINDOC, SPN, SPOP, SPRY4, SPTBN5, SPTSSB,
SRA1, SRC, SRCAP, SREK1IP1, SRGAP2C, SRI, SRRM1, SS18, SSH2, SSR1, SSRP1, ST13, ST6GALNAC6, ST7, STAG2, STAT1, STAU2, STC2, STEAP3, STK25, STK35, STK36, STK38, STMN1, STRAP,
STRN, SUB1, SUCO, SUPT20H, SURF4, SUV39H2, SUZ12, SWSAP1, SYNPO, SYPL1, SYT6, SYVN1, SZRD1, SZT2, TAB2, TACO1, TAF7, TAGLN2, TATDN2, TBC1D16, TBC1D25, TBC1D5, TBKBP1, TBX19, TCAP,
TCEA1, TCERG1, TCF4, TCIM, TENM1, TESK1, TET1, TEX10, TEX261, TFAP2A, TFEB, TGM2, THAP4, THOC6, THRAP3, TIAL1, TIMM9, TIPIN, TK1, TKT, TMBIM6, TMED2, TMED7, TMEM117, TMEM127,
TMEM165, TMEM185B, TMEM186, TMEM245, TMEM248, TMEM54, TMEM64, TMEM87A, TMPRSS2, TMTC2, TMUB1, TNFAIP2, TNFAIP8, TNFRSF10A, TNRC18, TNRC6A, TOP1, TOR1AIP2, TP53I11, TP53INP1, TPM2, TPM4, TRAF7, TRAPPC10, TRAPPC14,
TRAPPC2L, TRIM50, TRMT13, TRMT5, TRMT61A, TROAP, TRUB2, TSC2, TSLIG3C, TSPYL1, TTC31, TTF2, TTK, TTYH3, TUBA1B, TUBB4A, TUBD1, TUFM, TXLNG, TXNL4A, TYK2, TYW1, TYW1B, UBA2, UBAP2,
UBAP2L, UBB, UBC, UBE2D2, UBE2D3, UBE2G1, UBE2QL1, UBE2T, UBE2W, UBXN4, UFD1, UFL1, UGT8, ULK3, UNC45A, UNG, UPF1, UQCRB, URGCP-MRPS24, USP12, USP13, USP30, USP37, USP42, USP5,
USP6NL, UTP11, VAMP2, VAPA, VDR, VGLL4, VLDLR, VPS33A, VPS37A, VPS41, VPS54, VTI1A, WASHC5, WDR13, WDR18, WDR33, WDR36, WDR44, WDR59, WDR75, WDR82, WDR83OS, WFS1, WIPI2, WNT10A,
WNT3, WTAP, WWTR1, XPO1, XPO6, YKT6, YTHDC2, YWHAQ, ZBTB34, ZBTB37, ZBTB47, ZDHHC3, ZEB1, ZER1, ZFAND5, ZFP1, ZFP28, ZFP36L1, ZKSCAN8, ZMAT3, ZMIZ1, ZMIZ2, ZMYND19, ZMYND8, ZNF121,
ZNF141, ZNF180, ZNF202, ZNF217, ZNF260, ZNF267, ZNF274, ZNF286A, ZNF317, ZNF324, ZNF335, ZNF384, ZNF407, ZNF410, ZNF417, ZNF429, ZNF431, ZNF451, ZNF473, ZNF518B, ZNF543, ZNF544, ZNF567, ZNF579, ZNF584,
ZNF587B, ZNF594, ZNF613, ZNF614, ZNF710, ZNF724, ZNF736, ZNF766, ZNF800, ZNF804A, ZNF843, ZNFX1, ZNRF3, ZSCAN12, ZSCAN26, ZW10

Targets supported by qCLASH (2):
- GATAD1 (GATA zinc finger domain containing 1)
- TVP23B (trans-golgi network vesicle protein 23 homolog B)
